LINC01218
Homo sapiens, Enrichr library lncHUB lncRNA Co-Expression

Set type: genes whose expression correlates most with the named gene across public RNA-seq samples
Resource: https://amp.pharm.mssm.edu/lnchub/

Genes (100):
- ANK1 (ankyrin 1)
- ARID1B (AT-rich interaction domain 1B)
- ATF7IP2 (activating transcription factor 7 interacting protein 2)
- ATP6V0A2 (ATPase H+ transporting V0 subunit a2)
- BAAT (bile acid-CoA:amino acid N-acyltransferase)
- BBS4 (Bardet-Biedl syndrome 4)
- BTK (Bruton tyrosine kinase)
- BZW2 (basic leucine zipper and W2 domains 2)
- CA1 (carbonic anhydrase 1)
- CARD8 (caspase recruitment domain family member 8)
- CATSPERG (catsper channel auxiliary subunit gamma)
- CCDC62 (coiled-coil domain containing 62)
- CNRIP1 (cannabinoid receptor interacting protein 1)
- EPB42 (erythrocyte membrane protein band 4.2)
- ERVV-2 (endogenous retrovirus group V member 2, envelope)
- FAM117A (family with sequence similarity 117 member A)
- FAM124B (family with sequence similarity 124 member B)
- FAM186B (family with sequence similarity 186 member B)
- FCER1A (Fc epsilon receptor Ia)
- FLI1 (Fli-1 proto-oncogene, ETS transcription factor)
- FNIP2 (folliculin interacting protein 2)
- GAB3 (GRB2 associated binding protein 3)
- GATA1 (GATA binding protein 1)
- GCSAML (germinal center associated signaling and motility like)
- GFI1B (growth factor independent 1B transcriptional repressor)
- GPR32 (G protein-coupled receptor 32)
- GYPB (glycophorin B (MNS blood group))
- H2BW2 (H2B.W histone 2)
- HEATR5B (HEAT repeat containing 5B)
- HEMGN (hemogen)
- HERC1 (HECT and RLD domain containing E3 ubiquitin protein ligase family member 1)
- HERC2 (HECT and RLD domain containing E3 ubiquitin protein ligase 2)
- HSF5 (heat shock transcription factor 5)
- IFI30 (IFI30 lysosomal thiol reductase)
- INTS6L (integrator complex subunit 6 like)
- ITGA2B (integrin subunit alpha 2b)
- ITGA4 (integrin subunit alpha 4)
- KCNE5 (potassium voltage-gated channel subfamily E regulatory subunit 5)
- KDM4E (lysine demethylase 4E)
- KDM5D (lysine demethylase 5D)
- KIAA1586 (KIAA1586)
- KLF1 (KLF transcription factor 1)
- KLRG1 (killer cell lectin like receptor G1)
- LRTM3 (leucine rich repeat transmembrane protein 3)
- MAN2A2 (mannosidase alpha class 2A member 2)
- MAPK14 (mitogen-activated protein kinase 14)
- MPIG6B (megakaryocyte and platelet inhibitory receptor G6b)
- MPL (MPL proto-oncogene, thrombopoietin receptor)
- MS4A4E (membrane spanning 4-domains A4E)
- MYB (MYB proto-oncogene, transcription factor)
- MYO7B (myosin VIIB)
- NFE2 (nuclear factor, erythroid 2)
- NXF2 (nuclear RNA export factor 2)
- NXF2B (nuclear RNA export factor 2B)
- NXF5 (nuclear RNA export factor 5)
- OGT (O-linked N-acetylglucosamine (GlcNAc) transferase)
- OR11L1 (olfactory receptor family 11 subfamily L member 1)
- OR2AK2 (olfactory receptor family 2 subfamily AK member 2)
- OR2L2 (olfactory receptor family 2 subfamily L member 2)
- OR2L3 (olfactory receptor family 2 subfamily L member 3)
- OR2L5 (olfactory receptor family 2 subfamily L member 5)
- OR2W3 (olfactory receptor family 2 subfamily W member 3)
- OR52B6 (olfactory receptor family 52 subfamily B member 6)
- OR56B1 (olfactory receptor family 56 subfamily B member 1)
- PAH (phenylalanine hydroxylase)
- PASD1 (PAS domain containing repressor 1)
- PF4 (platelet factor 4)
- PIK3R6 (phosphoinositide-3-kinase regulatory subunit 6)
- PIKFYVE (phosphoinositide kinase, FYVE-type zinc finger containing)
- PKDREJ (polycystin family receptor for egg jelly)
- PPIP5K2 (diphosphoinositol pentakisphosphate kinase 2)
- PRG2 (proteoglycan 2, pro eosinophil major basic protein)
- PRSS38 (serine protease 38)
- RAB42 (RAB42, member RAS oncogene family)
- RFESD (Rieske Fe-S domain containing)
- RGS18 (regulator of G protein signaling 18)
- RHAG (Rh associated glycoprotein)
- RHD (Rh blood group D antigen)
- RYR3 (ryanodine receptor 3)
- SFXN2 (sideroflexin 2)
- SLC12A6 (solute carrier family 12 member 6)
- SLFN14 (schlafen family member 14)
- SPACA1 (sperm acrosome associated 1)
- SPATS1 (spermatogenesis associated serine rich 1)
- SPIN4 (spindlin family member 4)
- SPN (sialophorin)
- SPNS3 (SPNS lysolipid transporter 3, sphingosine-1-phosphate (putative))
- SPTA1 (spectrin alpha, erythrocytic 1)
- TAL1 (TAL bHLH transcription factor 1, erythroid differentiation factor)
- TCP11X2 (t-complex 11 family, X-linked 2)
- TESPA1 (thymocyte expressed, positive selection associated 1)
- TRIM58 (tripartite motif containing 58)
- TRPC7 (transient receptor potential cation channel subfamily C member 7)
- TRPM7 (transient receptor potential cation channel subfamily M member 7)
- UBE2U (ubiquitin conjugating enzyme E2 U)
- USP15 (ubiquitin specific peptidase 15)
- WNK3 (WNK lysine deficient protein kinase 3)
- ZDHHC3 (zDHHC palmitoyltransferase 3)
- ZNF114 (zinc finger protein 114)
- ZNF451 (zinc finger protein 451)
